REST_K562_hg19_2 (part 2 of 3)
Homo sapiens, Harmonizome dataset ENCODE Transcription Factor Binding Site Profiles

Set type: transcription factor binding site profile
Association: gene-transcription factor binding site profile associations by binding of transcription factor near transcription start site of gene in cell line
Measurement: transcription factor DNA-binding by ChIP-seq

Genes, continued:
BEX1, SERTAD2, ZNF75A, CD37, MGA, MRPL20, TGM2, PDE8A, WDR36, PRDX2, PSMC2, RPL7L1, ECM1, PIRT, TPTEP1, TRMT2A, ZNF691, HSPB1, TUBB1, TEX14, PYDC1, NCOR1, MIR663B, ELP3, CPLX3,
PCDHA5, NEFM, OSGIN1, TOB2, PROCA1, TMEM116, ELAVL3, ABT1, PDSS1, MAPKBP1, FLJ21408, EP400P1, TJAP1, AP2A2, MCM10, THUMPD2, MAPKAPK5, RPP40, FBXW2, MIR7-3, DTL, ZNF84, NDUFA13, SUPT3H, SLC39A10,
APOO, VTI1A, EMP3, PROSER3, PSMD7, PDRG1, SMIM5, YME1L1, SRF, PTP4A1, SS18, EIF2AK3, ARHGEF1, AP4E1, CIAO2A, ZNF282, SLC9B2, PCMTD2, LOC100287036, EME1, MPC2, PER2, SQLE, RPF1, USP2,
PTPN6, KIAA1958, DYNC2I2, PCSK7, PPP1CC, ATP6V1D, ELAC2, SLED1, ZNF621, NCOA5, HMGCR, CCDC71L, PRECSIT, NCAPG, HPCAL4, DDX19B, TRIM24, ANKLE2, RHOBTB3, POU6F1, BSN, ARSK, ARPC4, CKB, OCRL,
MRPS34, DAAM1, BTG2, DDX25, RAPGEFL1, WDR74, BPIFA4P, SLAIN2, MBD5, PLEKHM2, ERO1A, SPAG17, SMARCD2, BCL7B, MRPL51, C1RL, FN3KRP, CFAP68, EPCIP-AS1, NRBP1, UBAC2-AS1, HNRNPA1P10, MAN1B1, NR4A3, EFR3A,
USH1G, HEATR5A, LARP1B, VAMP4, FAM217B, B2M, UBE2F-SCLY, DNAJA1, AP2A1, PTPN11, HEATR6, PUS3, H2AC6, NABP1, ASB6, H2BC21, TRMT5, SCYL2, MFSD8, UQCRH, ANXA2, PFKL, RHOBTB2, TIPARP-AS1, LOC286059,
MRPL19, VAMP5, ATP5MF, TOPBP1, ZNF101, STK3, CRYZ, P2RY1, TM9SF4, CELF3, MRPS25, H2AC21, NUDCD1, IFT46, DUSP10, ZNF675, TANGO2, SNAP25, TUBA1B, FLNC, ARHGAP21, DGAT1, EBAG9, TEP1, SPAG5,
SHE, CRYZL1, CCNT2, ST7-OT4, BCAT2, YTHDF3, ITFG2, ABCB8, PRPF38A, ZNF436-AS1, BMI1, HJV, CTU2, DNASE2, DBN1, UTP23, UBFD1, MTIF2, UBE2Q1, AIP, NR0B2, H3C10, SNORA24, ZNF425, GNS,
TM7SF3, PNPLA2, BUD23, DDX50, LOC100507217, STX3, PKP2, DNAJB6, HPS5, CMPK2, BAG4, AJUBA, RPP38-DT, IFITM3, CHEK1, USE1, LOC113230, BLOC1S4, ERN1, MYO19, METTL21A, MAU2, HTT-AS, HDDC3, POLE2,
MIR126, ZNF398, COX19, EXOC8, ZC3HC1, PPP2R5B, COX6B1, PIGG, MIR4646, ZNF791, CASD1, ZNF544, EPS15, RRP1B, CPT2, TSNAXIP1, ATAD2, KBTBD6, SERPINB6, EXOSC8, FERMT3, SNPH, FAM13B, UBAP2L, XRN1,
MARCKSL1, FNDC3B, FAM20B, MT2A, TBCE, LZIC, ING2, CACNG2, HIGD1A, LIN54, MESD, FBXO24, SRM, SLC41A1, AGPS, TUT1, SCAF11, STYXL1, GSE1, NKTR, RELL2, SNHG8, NR1H2, VPS26A, GLOD4,
ZNF669, LRIF1, CES3, EIF4EBP2, CTNNB1, BICD1, KLHL27, CHST11, MIR4754, FASTKD3, CREBRF, HMBOX1, MYDGF, SACK1D, NPC2, GOT1, SDSL, SLC1A4, PRSS50, MAPRE1, CCDC8, TAF4, SLC38A10, C2CD2L, MIX23,
PRIMPOL, NUDT6, RAB37, APBA2, ECSIT, MIR4521, KMT2A, CBFA2T3, PDE2A, CELSR3, PPP1R14B, ZDHHC16, RNF145, NSUN4, MTFR2, COQ8A, KYAT3, RFT1, SH3BP5, SLC12A4, AUNIP, SMG9, MTX1, POLDIP2, BICDL1,
RAD17, SNORD61, NADK2, APLN, PLD1, ARMC5, MRM3, ACKR1, STX5, TRIM67, RELT, LARP4, FAF1, ZRANB3, GGCX, PUM3, CTR9, C12orf57, CTCF, CAPZB, MZT2A, TMEM151A, FYRD1, LENG9, NRBF2,
UBN2, VTRNA1-3, NDC80, RPS28, MUTYH, LYPLA2, PUF60, PTBP1, TEFM, PARN, DNAJC9, LEPROT, APAF1, ACSS2, TAF7, EEF1D, ST6GALNAC1, ZNF678, MRPL44, ZMYND8, P2RX5, ZNF630, PPIL1, SRSF3, GHSR,
NRSN2, MIR639, DNMT3B, ZER1, SLC66A2, PRORSD1P, DPY19L4, NTSR2, SNORD36B, ANK1, VDAC2, MECP2, PMS2, CEBPD, PSD, CFAP210, JMJD1C, RHCE, RPS25, KIF20A, MPZL1, CRELD1, TLR5, MRPS23, ENTPD3-AS1,
CHRAC1, DCAF6, MIR4716, GOLGA8B, ZSCAN31, NDUFA7, TCERG1L, GON4L, MIR153-1, NDUFAF6, CTPS1, FMR1, POM121, HSPA5, MIR3913-1, DNM1, ZSCAN4, CLIC4, OTUD7B, NDUFC2, BAGE3, SRSF7, TXN, BNIP1, NCKAP1,
POGK, TBPL1, SUZ12P1, CLHC1, NDUFB3, MAP2K5, RESP18, STOML1, ZBTB6, AKAIN1, PLAGL2, PIK3R3, SCAI, PPP3R1, HBQ1, H4C2, SKAP2, MTR, DYRK3, LRCH1, GRK7, BATF3, PFKFB3, RUNDC3A, POMP,
ELOC, PLEKHA3, TENT2, MIR3687-1, SNX14, CNOT7, IRF2BP2, GAN, TRIM9, LOC100507377, CENPS, ZNF467, MIDN, BRPF3, LINC01547, GPRC5A, ISG20L2, TENT5B, PLEKHH3, NARS2, PRDX3, GINS2, EPHX2, JAGN1, MAP1LC3C,
EIF3M, TAL1, CENPO, IGFBP4, LIN28A, EIF5, ZC3H6, GPATCH11, SENP6, TRIM3, CCN1, AMIGO2, FBL, TCHP, NELFA, PSMD8, PRKN, CDC42BPG, SNF8, SMG5, DGCR6L, MMADHC, CENPB, DMAC2, PRXL2B,
FAM184A, RAF1, MFSD12, INPP5B, AP3M1, SNORD45C, ZBTB43, HEXIM2, YAF2, EMSY, CFDP1, MAPK1IP1L, JUP, NNT, CISD3, NIF3L1, METTL25B, HERC1, C9orf43, RTN3, AHCYL1, CSE1L, C22orf39, ARPP19, KISS1R,
EGFL7, STRIP1, MRPL39, PTPN22, RHBDD2, BORCS8, PRPF6, SREK1IP1, KCNH6, DPYSL4, ACYP1, PEX6, DDIT3, BDNF, CDK2, MRPL2, MRPL58, BAGE5, DNAJB2, RPUSD2, INTS6, GDF6, GALK1, ZNF823, PMAIP1,
DLGAP3, TRIM58, UNC80, FOXP4, MIR1287, MIER1, GOLGA1, TICAM1, USP40, CHD9, RHOT1, KIF11, TMEM43, CEP15, N4BP2, RPF2, POLD1, TTLL13, SNORA71E, ANKRD13D, H2BC26, PDXK, H2AC7, MORN1, XBP1,
RD3, FPR3, GOPC, DNPH1, ZNRD2, ALG9, SLC25A12, NRSN1, SPOCD1, GLCCI1, MEPCE, LYN, SLC7A14, PHLDB1, LBR, FPGS, CLIP1, RAB41, RTL8A, PMVK, ORC2, MACO1, MYO1A, ACAD8, SCYL3,
COX14, SEMA6C, RNF13, PPP2R5A, PPP6R3, SNORA60, AFG2A, CCL25, C5AR2, IER2, PRAME, H4C5, PTPA, PTGES3, RPL24, NPDC1, SPOPL, CALU, RTCA, ANTXR2, LTO1, GLI4, PGLYRP1, CHKB-CPT1B, VPS37B,
DUSP14, LTBP3, RIPOR1, MEIS2, TRAF2, OGDH, C22orf46P, UCK2, TSEN2, BRWD1-AS1, GATC, BCL2L2, WDR12, CTDSP2, FNBP1L, PRDX6, ZNF616, KCNAB2, RHBDD1, NAA40, MIR4784, CATSPERZ, SNTG1, CEP70, RBBP4,
DUSP23, RPL22L1, AGFG1, ARID1B, ATG16L2, THADA, ZCCHC2, TBC1D31, RIMS2, TMSB4X, TOR1AIP1, FSD1L, APPL1, H2AC8, H1-5, TGIF2, DOK3, SMCHD1, ADGRE5, ORC5, MIR3648-1, TRAF3IP2-AS1, DSE, PPP4R3A, TMEM168,
CENPU, COPB2, ANKRD45, ADAMTSL5, TSFM, MRPL4, SARS2, ASXL2, HOXB6, TAF13, ACSL6, NEDD4, ARL8B, UBE2K, GABRB3, RELL1, ATF6, RTF1, IFT80, SNRPD2, SMC3, DROSHA, FABP5P3, REXO1, PRUNE2,
TMEM51, MIR3188, TRIP10, ACYP2, LOC256880, SLC25A5, LYPLA1, HS2ST1, SSBP1, MNT, MCU, WDR45B, PLEKHG2, PARPBP, RAB40C, DNAJC11, MAGEF1, CCDC97, TKFC, ZNF160, WDR37, TIAL1, ABCE1, ADAM15, MACIR,
PACS2, ZFP36L1, POC1B-GALNT4, ERLIN1, HOXC9, IBA57, CDC7, MIR4522, KLF16, PAXIP1, EIF3A, SLC9A1, EIF3K, FOXK1, NOM1, PLVAP, NABP2, CBX8, CCDC137, YIF1A, ZNF487, LOC100130880, RAMP2, CATIP, CXCL2,
FBXL6, P2RX6, SZRD1, PPP3CC, CAP1, GTF3C6, CIB2, DNMT3A, IKBIP, ZNF564, RPUSD3, PADI4, SPPL2B, MIR4638, PLEKHF2, NRIP1, RMRP, MIR92B, B3GNT5, CKLF-CMTM1, CFL1P1, HIBADH, PSPH, PURB, ACTR1B,
NUDT4, PPP2CA, LRRC47, JRK, LRRK1, SMARCC2, ALAD, TTF2, RAD50, MXD1, SAP30L, USP4, ELAPOR1, GABPB1-IT1, LINC00235, BMS1P4, ABCB6, NDUFAF3, SCFD1, LOC100507250, MPV17, ATG12, AGO1, ZCCHC24, PSEN1,
CLCN6, GPBP1, ANP32B, DAB2, AP2M1, PKNOX1, SPCS2, BTBD17, MRPS16, RPL36A-HNRNPH2, FBXO7, TRMT13, GYPA, NAPA, COXFA4, PRUNE1, PPP1R35, METTL3, UNK, DENND4A, DNAJC9-AS1, RPL12, TRAPPC9, AMD1, NAB2,
ADSL, RASGRP2, ZFP36, DNA2, LOC646626, GOLGA4, RBPJ, ZNF664-RFLNA, PTGER3, PDE12, PDCD11, PKN2, ABCD3, IRX5, FKBP15, NCDN, RPL22, RMND1, HIP1, MIR4659B, RNASEH2B, INTS14, TRAF4, HRC, OXCT1,
CEP83, PLSCR1, WNT3, CLYBL, ZNF681, HSPB2, SNORD49B, BDKRB2, LRRC46, CDKL1, USP6NL, EIF4EBP3, CEP20, FASTKD4, TXLNA, SNORA21, COPS4, LOC644656, ATF4, ZNF347, MIAT, ELK4, ZYX, PPP1R3E, CASP3,
RABGAP1L, MIR3190, RPL35, BEND6, SF1, TAB2, MIR4658, RABEP2, PRSS45P, ARID2, TATDN2, PIKFYVE, H2AZ1, ARF6, IMPA2, ZNF850, PPP1R16B, LDAH, HINT1, KDM6A, CELA2A, TELO2, MIR4733, CRYGB, AGPAT3,
TICRR, PTDSS1, CHRNB2, PLCB3, POFUT4, SYDE2, SGK2, EZH2, MARCHF7, CYREN, YTHDF2, EIF4EBP1, KLHL22, SLC2A1, ZGPAT, DHX57, EEF1AKMT2, PDXP, WWP2, STRADA, C10orf71, BAGE, JPX, DHRS12, MRPS28,
P2RX7, PPM1E, SNORD22, SDHAF1, CPEB2, CENPF, FAM216A, VTA1, MIR3917, MTHFR, HAPSTR1, GLB1, MSMO1, ZNF771, CAMKV, PRDX5, GPATCH3, SNORA9, SNAI3, WSB1, ANKMY2, TRMT6, TBC1D2, PGAM5, CAB39,
MARCHF4, NR1D1, FANCF, GRIA2, RCOR3, ZIC2, ITGB3, DPH2, YAE1, CCDC9, MDK, PHF19, RGL1, SLC10A7, CNOT4, MMRN2, AP2B1, HIPK3, TRAPPC5, WNT11, POLR1B, ZNF785, PUS10, COX15, SCARNA16,
ISY1, AFF4, MIR146B, SNORD105, RPAP2, CORO1C, NR1D2, CCNG1, TUBB4B, MGAT4B, HNRNPDL, DDX3X, SLC20A1, PODXL2, DCAF15, PAFAH1B2, GET4, RPS21, TAMM41, CTDSPL2, COMMD2, PGM2, GCLM, NDUFS4, NDUFB9,
MDH2, CDKL3, KDELR1, TACO1, DAB1, SUMO3, ST7, UBAC2, LSM1, SPRYD4, PSMC4, HTATIP2, FAM162A, PDIA6, PARK7, TNFRSF4, NCBP1, CYBRD1, LINC02897, RALGAPB, SLC68A1, TIMM50, PTPRVP, RBM28, JUNB,
LZTS2, GRM1, RAB33B, TRIM41, TBC1D24, TTC21A, BAZ1B, PFAS, MUC1, NOLC1, KCNB1, EMC4, ASPSCR1, WDHD1, UIMC1, CASS4, DMRTC2, PKN3, SNRNP27, YLPM1, ARHGDIA, RNASE4, EXOSC1, CKM, CHRNA5,
IPO5, BZW2, DCAF8, SAE1, TMEM14C, AARS1, PCDHGA4, LMO4, NCOA3, TERF2, RAB39A, PSMA1, MELTF, TSR1, RRM2B, SSMEM1, USP32, NOL10, SNORD101, TNFAIP3, CAMTA2, ZNF252P-AS1, NUS1, WDR62, KIAA0319L,
ELOA, GINS4, PODNL1, FGFR3, TRAPPC6B, GRIN1, LOC728739, CYFIP1, PAQR8, HNRNPH2, EPB41L4A-AS1, SLC17A5, DNAAF2, GAD1, MPLKIP, SRP14, CBS, AAMDC, CHCHD10, H1-10-AS1, RNF130, TOR1B, RBM26, TMEM167A, ESCO1,
SERP1, LIN9, SPTLC1, LINC00173, RUFY1, CYB5D2, AP4S1, SUCO, PABIR1, LOC100506746, SLC4A1AP, HPN, PRPF38B, SMG7-AS1, AKR1C1, SLC4A9, ZC3H4, NAA38, XPO7, STK17B, C8orf58, RUSC2, TGS1, CSAD, ZZZ3,
SCAMP2, EIF3B, STX18, MTURN, RAB20, ACTR2, ZKSCAN5, SDHAF3, CCNDBP1, KCNH4, UEVLD, MIR4772, CNBP, ERH, HSPB6, KRT33A, DDX20, LOC100499484, GPC6, CARHSP1, LSG1, MIR193A, AVPR1B, NUCKS1, SSU72,
ANKHD1-EIF4EBP3, OXLD1, DRD2, INKA1, RSF1, MIR4256, PABPC4, NUDCD3, CHD2, RIC8B, PCDH8, RRM1, TUBB2A, S100Z, SHPRH, SHF, NFU1, DRC9, PLA2G4C, NIPBL, PRRC2C, TIPARP, RNF19A, TNKS, EP400,
DNAJC19, CDC73, ASIC4, ZNF496, OFD1, OSTM1, GORASP2, EEF1B2, TCEA1, ATP6V1A, KCTD2, TXNDC9, C2orf42, H2AC12, RGL4, PDIA3, BHLHE40, ATP1A1, ZNF672, BCAT1, APLP2, C1RL-AS1, DENND4B, DCTPP1, ZNF215,
GUSB, ZNF800, DNAAF10, MOSPD2, POU4F2, MKRN2, SLC35F1, CNOT9, SRA1, PDS5B, PIGA, LSM14A, RPL17, TRIM44, KMT5A, MIR152, TRAP1, PSPC1, ARRDC2, IKZF3, MYL12A, BIRC2, DCUN1D5, LOC100506844, QSOX1,
MIPOL1, PFKFB2, STAP2, RNF126, POLR1E, SYNDIG1L, SLC3A2, PEMT, SNORD88A, FOXL2NB, PIGV, NGLY1, RPL35A, SYN1, DDX1, SLC4A1, SETD1B, MIR3661, ZEB1-AS1, FCRLA, NAPG, PSMA3, MTG1, OLA1, EWSR1,
ZDHHC3, PSRC1, UBR7, TMEM222, PDCD1LG2, CD59, FKBP7, ZNF524, R3HDM1, MRM2, LOC100506207, DKC1, CMBL, SGO1, RAD51D, CTBP2, TPR, EIF2B3, ARF3, MIR3649, CNTN2, TRAPPC12, PFN1, SAR1A, MIB2,
RAB35, ATP5MJ, UVSSA, MEX3A, UBE2J2, NEK8, ATP8B3, DIRAS1, NDUFA10, B9D1, METTL2B, KCNK5, FLJ13224, UBE2D3, GPS2, DCAF13, RPL26L1, MLLT1, MLLT11, UBE2G2, JAK1, SPINT3, DSC2, RPS10-NUDT3, ERBB3,
ARL2, YPEL4, HERPUD1, COCH, ZDHHC7, CEP72, SND1-IT1, MAP1LC3B2, INTS4, S100A2, INSRR, DUSP2, LOC148709, VSIG10, TMED7-TICAM2, ZNHIT3, SCAMP1, MATCAP1, ADAMTS3, SRP19, H2BC9, RBM8A, TSLIG3B, DPM1, CYBA,
TOMM22, MYO1C, NBEAL1, BMP2K, CCDC85B, TSPAN7, RAP1GAP, JADE2, CPLX1, TTC17, PHTF2, NKIRAS1, EFTUD2, MRPL38, NAGK, RAD51, HMGN1, ECD, YTHDC1, ACTL6A, ACTB, TMBIM6, B3GNT8, LOC643770, NBEAL2,
RXYLT1, TXNDC15, FARSA, MARCHF3, LOC400927, ZBED11, STT3B, SLC7A5, ZNF121, LRBA, SLC8B1, ZNF346, COQ9, LRIG2, SEC24C, ZNF318, NOP16, GLG1, ZNF175, DNLZ, TTI1, THUMPD3, HSD17B11, QPRT, TRIM8,
FLOT2, TIGD4, CUL4A, MLYCD, MAP1A, PPM1G, PPARGC1B, ZNF497, TMSB10, C1orf122, STXBP3, TSKU, RIBC1, IGF2BP3, MDC1, RTL10, RPS20, FAM180B, CHM, PURG, KLF6, GPHN, MTCH2, TMEM214, SLIRP,
FIBCD1, PAN3, LOC100505795, SLC35B1, ICAM5, NAMPT, SLC30A6, NECTIN2, MCM4, ZFP69B, SCARA3, DPY19L3, SUV39H2, H2AC17, PDCD4, NUP107, FLYWCH1, MIER2, NOCT, TRAPPC2B, ARHGEF12, LYRM1, RNGTT, CHRNA2, GNAI3,
SLC8A2, BAP1, CARTPT, PDPK1, FAM241A, TM2D1, UBC, TOB1, SAAL1, EME2, NFYC, NQO2, ATP6V0A1, MCUR1, MBNL1, MAPDA, MBOAT1, NUP160, ZNF225, NENF, UPF3A, ELP4, S100A11, NAIF1, LRRC59,
HIC1, COX5B, SERTAD1, CREG1, PMPCB, MED26, ANKRD40, BLVRB, SAP130, CELF4, LOC643923, MFAP1, MIR3189, STAT2, LINC00471, RMND5B, RABGEF1, TTC7A, SEM1, TUSC2, ETV1, SLC33A1, TXNDC2, MPP1, TMEM35B,
TMEM9, STARD3, KLK1, PRPF3, EHD1, REPS2, GSX1, SESN2, IL6, GPX4, EDEM3, PNMT, ARID4A, LOC100130691, PDCD5, ZFP36L2, CDKN2AIP, MFN1, ENPP1, KIF13A, COPZ1, TIGD2, TRDMT1, CPSF6, COX20,
FTL, GNAO1-AS1, LRP10, SACM1L, COA6, ICAM1, NASP, TM4SF19-DYNLT2B, KAT5, GUK1, SON, ZYG11B, RCC1L, TNFAIP1, ITPR2, UQCC6, MIR4469, FANCC, EEF1AKMT3, PDZD8, XTBD1, NPM1, ANAPC4, PPIL4, ST6GALNAC6,
ADCY9, ANKRD13A, MMAA, ST6GAL1, ZNF341, TPP2, TMEM63A, RAB42, ZNF81, ST3GAL3, NOL8, SPRTN, LONP1, NOD1, SNHG1, DCAF10, ZFAND6, TXNL4B, ATIC, ECHDC1, BMPR1A, RPSA2, TASOR2, MICALL2, F11R,
BPESC1, DRICH1, SMC1A, DARS1, RAB5A, B4GALT5, HAUS1, KNL1, BDP1, ZBTB26, MRPS6, SLC25A23, CDC42SE2, ME1, ATP1A1-AS1, CPAP, RNU12, PSMB1, ZNF414, SLC26A6, GRHPR, MIR1915, JADE1, PIM1, FGD6,
AARSD1, SETD5, SLC45A1, TTC32, NOSIP, OTUB1, SMC5, RBM15, PHF14, INVS, HNRNPA3, FANCI, CFAP298, RBM26-AS1, TBC1D14, DXO, KAT6A, MIR3615, RPL36, NYAP2, CMSS1, DECR2, SCNM1, WRNIP1, MIR497HG,
PRSS21, EIF2B1, DPAGT1, RNF11, GCC2, LINGO3, MYEOV, ZNF697, UTP3, C2orf68, PARP9, MKLN1, NTPCR, CLTCL1, MCM3, TCF12, AGO3, RABGAP1, ST7L, STRN, MAFG, RFX3, MYBL2, EPM2A, TMEM147,
FAM89A, FRA10AC1, RASSF1, SRRM4, ZDHHC14, TMEM14A, ZNF77, ARRDC3, SCUBE1, SLC30A7, MZT2B, ACACA, SNORD18A, GPN2, GSR, CA1, ELL, COQ2, MAGIX, LOC100287042, MIR632, PRKDC, TTC9B, CENPK, EIF4B,
LIG4, ATXN7L3, OR1I1, ANKRD42, MBNL2, ZCCHC9, CCDC126, CYBC1, DGCR8, FANCB, GDE1, ATAD3A, JUN, ST20-AS1, TFR2, PDLIM5, EML3, TM4SF19, CRBN, POLD2, GMPPA, HNRNPUL2, LDAF1, CC2D1B, TUBG2,
TIMELESS, LDHB, ZFP69, URB1-DT, SNORA14B, FMO4, TXN2, CDC6, ETFRF1, CEACAM18, PCDHGA10, GGPS1, TRMT61B, TNFRSF10B, STAG3L2, RHEB, HCN3, RCCD1, MSRB2, GP1BA, LYPD4, CEACAM5, DCLRE1B, RBM39, PJVK,
CDC42, CHERP, INTS9, EIF4H, CAVIN1, GTSF1, CNPY2, SNORA6, VEZF1, LANCL2, POMGNT1, GSK3A, CENPA, MIR4257, ATF7, MFSD11, PNPLA8, EIF1AD, LIMS1, IWS1, ACTN1, TEAD3, HLCS, THBS3, NMI,
ZNF846, LOC100130987, ST20, WDR17, LOC100131691, SLC13A3, MIR526A2, TKT, C2CD2, SRSF11, COMT, ASH2L, SKI, AZI2, CPQ, MYH9, IFIT3, STK16, POT1, GTF3C3, SENP5, SHTN1, TXNDC17, C9orf85, PTRHD1,
RAC1, UHMK1, CADPS, POU4F3, CACNG3, SIRT5, SULT2B1, BAIAP3, GRB10, RNU11, B4GALNT4, DDX19A, LOC728730, UGCG, TMEM248, KIFBP, PPARD, FUNDC2, MRPL18, ZNF460, SOCS4, STRA13, USP38, REV3L, SMURF1,
ZDHHC4, FER, AAGAB, NSMAF, TMEM175, MUM1, RYR1, PPP1R8, NXPH1, ZC3H12A, PYCR2, RHOC, ZNF367, TCF3, SDF2L1, NRF1, SLC43A3, ARAP3, PHAX, SMPD2, ADAM9, GPR108, PPAN-P2RY11, FAM177A1, CEP350,
CAMK2G, MAPK7, ATP5MC2, MIR3684, CATSPERD, WAPL, MIR3651, NUFIP2, ZNF598, TPRG1L, RFX4, SMARCC1, NCSTN, MED23, MIR3191, SERPINB9, PDCD2, SMAD5, PLK4, IL9, WDR1, ALG8, MUS81, TOMM20, COIL,
ATP5MC3, RPL13, MIR4766, TARBP1, ELOVL6, C15orf61, NBR1, AMPD2, VMA12, MOB3C, KRT10-AS1, FAM53B, IGF2R, ARMCX5, ANXA11, REX1BD, UQCC3, MIR4727, SLC9D1, CMC2, PC, FANCM, PPIG, SNRPG, FTSJ3,
CAPZA2, CDCA5, EIF5B, EIF1AX, RAN, PLEKHJ1, MTFR1L, MCM3AP-AS1, CCSAP, SLC22A4, LCP1, EXPH5, DIMT1, TSPAN4, PSMD3, RBBP8, BLM, SNORD60, SYF2, CD46, LHFPL4, ZFAND5, EMP2, LOC440028, STX8,
PDE6D, TIMMDC1, LOH12CR2, HRH3, PCIF1, MCFD2, MIB1, RHBDL1, RTEL1, POLR1H, RUFY2, WIPF2, GOLGA2, RPLP2, TMEM53, SLC6A5, ACSL4, SNORA71D, NIPSNAP2, HINT3, POLR3C, PPP1R12A, MANBAL, SPAG7, UBA3,
RBM45, ACSL3, FCGR2A, SYNJ1, FKBPL, GCFC2, MACROH2A1, PPP3CB, LOC100379224, BNIP2, LOC339807, TBC1D13, ZHX1, ATP6V1E1, QNG1, BLOC1S6, PRPF19, C16orf95, USP10, SRSF10, TMEM217, ZYG11A, DRC8, URGCP, PRMT1,
SNHG11, RAB27A, ILK, PAICS, MIR3912, OTOP3, CACNA2D4, OPRM1, SRP72, CCDC32, TRAF7, LOC100507373, STMN3, FDXACB1, ENKUR, MRPL42, TNNI3, AP4B1, RPS27A, LGR5, RAB3B, CCDC6, ARL5A, KIAA0232, SNORA57,
ADAM17, ERP29, SLC29A1, CRKL, IFIT1B, KCTD20, SART3, RANBP3, ZNF670, DDI2, KBTBD4, CRK, SEC14L5, SREBF1, EIF3H, ACAA1, OGFOD2, ENO3, AQR, HEXD, SNX9, QRICH1, GSTK1, RB1CC1, MIR148A,
OGDHL, KATNIP, SNORD27, NUDT12, PRMT8, CHGB, MYH10, BGN, COA5, LUZP1, SKIC8, FMN2, FAM8A1, HDAC2, LINC00273, WASHC4, SNORD12C, LRRC14B, SNX13, MIR1915HG, SLC37A2, NAT10, HCRT, JKAMP, GRPEL2,
PPID, POMK, AP1S2, DBT, BLTP3A, SLC35F2, CYP51A1, ZNF777, FTH1, MYRIP, CCNB2, C6orf62, BRK1, AVIL, OXNAD1, GUCY1A2, TOMM34, TRIM25, NSD2, SNX3, PSMA3-AS1, METTL26, WWC2-AS2, EIF5A, ARF1,
MIR212, MSH2, RHBDF1, PLA2G4F, COPS7B, RINT1, UQCRB, INTS10, ZNF189, TPST2, TEKT5, KPNB1, METTL18, DPH7, LCA5L, KDM5A, RPL37A, CAPZA1, ORC4, MORC3, COQ4, CNTNAP5, DDX6, S100PBP, WDR82,
TRPM7, WDR20, ZNF219, CBLN1, VASN, ABHD2, CD58, ZNRF2, ISCU, SETMAR, NDFIP1, PPIH, ICE1, EIPR1, HLTF, CHTOP, LLGL2, SLC30A5, TRPC7, UQCRC1, ANXA4, C1orf174, TOMM6, ZNF485, MSTO1,
LPAR5, IQSEC3, H4C8, PTPRR, FAM3A, GABPA, LRCH4, SNRPD1, TAOK1, SNORA13, LRP12, RBFOX2, CEBPZ, TMEM181, WDR4, MSTO2P, DNAJB9, ETFA, ANKRD13B, PRPSAP1, C1GALT1, DFFA, GABPB2, LOC283922, BZW1,
UBE2E2, DLEU2, GDF5, SHB, TRAPPC4, RHNO1, RNASE13, GRIPAP1, ENY2, DNAJC10, TST, CMTR2, LYSMD1, FUS, RTEL1-TNFRSF6B, GGH, PAXX, MYD88, CYP26A1, RNF34, MAP3K5, PHF1, VAPA, DCPS, NACA,
RFC3, KIF21A, HIGD2B, NFATC3, RPS16, HIRA, RNF151, IL18RAP, CYP2B6, COMMD4, XPR1, ABCA7, PTP4A2, PML, KNTC1, CHCHD3, LIAS, CHCHD1, SNHG6, YJU2B, TAF15, NUP62CL, RBMXL1, MTCL3, UBTD1,
RSAD1, CIDECP1, TRIP12, LOC648691, CSNK1G2, TAF1B, ABCF3, MRPS27, CHGA, KCTD9, SNORD42A, VDAC3, USP53, PMS2P4, IL13RA1, RNASEL, PROSER2, GOLIM4, FBXL16, GRM2, PDLIM7, MRPL30, SUPV3L1, BTF3, SPAG5-AS1,
RUNDC1, COQ3, DAZAP2, SEC14L4, NIPA2, TRA2B, SCAMP5, KREMEN2, DNAJC8, BTG3, MTX2, SPCS3, CUTC, CENPL, SPATS2, ICA1, GSTP1, REXO4, SNHG12, TCEAL9, BRD8, HPS3, DNAAF5, CCDC66, USP33,
IRF3, SLC45A3, FRMD8, MATR3, RBL1, STMP1, KMT2C, FBXO34, ARSB, MAGEA5P, H1-10, SEC31A, SLC38A2, SLC7A1, PTEN, TXLNG, AARS2, STN1, WDR27, MTHFD2L, RNF43, BANF1, ZNF92, WRAP53, DDAH2,
LOC286190, LOC646471, ZNF668, LRIT2, ROCK2, MICOS10, UBB, ZNF664, FAM76B, TMEM179, KDELR2, INAFM1, FYN, NECAP1, TUSC3, SNORD95, RANGAP1, SINHCAF, HELZ, NEK1, LOC154449, LRRFIP2, TRIB1, CCNB1IP1, TCF25,
BRIX1, ZNF696, SLC19A2, MACROD1, YWHAZ, NUP62, CCDC25, PER1, TUBGCP4, STING1, MRPL23-AS1, MIR133B, OLMALINC, KRIT1, PPA2, PDS5A, KDSR, TBP, PLEC, PIH1D1, TOE1, ZNF207, HBS1L, BPTF, ASB13,
TIPE1, SEC22B, RITA1, CHORDC1, GNPDA1, CWF19L1, H2AX, SYVN1, KRT19, MBTD1, NIT1, STX16-NPEPL1, P4HA1, DGCR2, PRMT6, SNORA44, LOC100507053, SNORA50C, NDUFB2, NDUFA5, LOC389705, ZBTB2, NUP50, MRPS7, WDSUB1,
BBS5, ELP6, RNF114, AQP10, TRIP13, BCRP2, ZEB1, PHF21A, ZMAT1, MAP4, IFI30, ZNF280D, GTPBP2, LETM1, FXYD5, TAF5, THOP1, ADAM10, TSPAN32, PSMD5, FUT1, MIR4732, SLC25A10, ZNF235, PCSK1,
SOCS1, DPH3, LMO2, GPAT3, NR6A1, TMEM184A, MED6, XPO1, MYBL1, ALKBH4, ZNF254, CALB1, ZNF688, TLCD2, ATF1, TSLIG2, RNF169, WSB2, PLCG1, SIX5, MIR423, PHACTR4, TSC22D2, GCHFR, DCK,
POLR3A, SHKBP1, SRP68, RASGEF1C, UBASH3A, THOC2, PAGE5, TLK2, ANKRD50, SYT4, KRT10, TNFRSF1A, FLNA, DDHD2, WDR44, KIF18B, DDB1, SESN1, AMDHD2, PEX12, TMEM263, GDPD5, ACBD6, EIF3D, NFKBIA
